Organism: Homo sapiens
Source: MSigDB 2026.2.Hs, GO biological process

Members (21):
ABAT ADORA1 ADRA2A ADRA2B ADRA2C ARL6IP5 CHGA DRD2 GABBR1 GHSR GRM7 LEP NPY5R P2RY1 RGS2 RGS4 SLC43A1 SLC43A2 SYT11 SYT4 TNF

Set: GOBP_NEGATIVE_REGULATION_OF_AMINE_TRANSPORT
negative regulation of amine transport
Exact source: GO:0051953
